Gene set: MP:0003339 decreased pancreatic beta cell number
Species: Mus musculus
Database: Enrichr library MGI Mammalian Phenotype 2017
Set type: genes associated with a phenotype

Genes (30):
Pcsk2, Aqp7, Pdx1, Dach1, Akt2, Fgf10, Col5a3, Mir375, Pax4, Sec61a1, Onecut1, Glis3, Mnx1, INS, Lep, Cyb5r4, Rasgrf1, Nkx6-1, Insl5, Nkx2-2, Eif2ak3, Dnajc3, Ildr2, Insm1, Hprt1,
Wfs1, Hnf1a, Adipor2, Irs2, Cacna1d
